GO term: T cell extravasation
Species: Rattus norvegicus
Database: Gene Ontology annotations
Description: The migration of a T cell from the blood vessels into the surrounding tissue.
Identifier: GO:0072683
Synonyms: T lymphocyte extravasation; T-cell extravasation; T-lymphocyte extravasation
Parent terms: is a cellular extravasation; is a T cell migration
Child terms with annotated genes: memory T cell extravasation (2); helper T cell extravasation (4); CD8-positive, alpha-beta T cell extravasation (1)
Aspect: biological process
Evidence codes: ISO sequence orthology

Genes annotated directly (2):
- Cd99 (CD99 molecule (Xg blood group)): acts upstream of or within, ISO
- Icam1 (intercellular adhesion molecule 1): acts upstream of or within, ISO

Further genes annotated to more specific terms (6):
- Ccl5 (C-C motif chemokine ligand 5)
- F11r (F11 receptor)
- Crk (CRK proto-oncogene, adaptor protein)
- Ccl2 (C-C motif chemokine ligand 2)
- Crkl (CRK like proto-oncogene, adaptor protein)
- Itgal (integrin subunit alpha L)
